# PMC3040305-10585 2010 9367 MOESM1 ESM.xls-Suppl Table S3 - TranscriptVenn-SZ Up

Organism: Homo sapiens
Source: Enrichr library Rummagene signatures
Set type: gene sets mined from supplementary tables of open-access papers
Resource: https://rummagene.com/

Labelled up (247):
AASS, ADAMTS3, ADGRL2, AHRR, AJUBA, AMOTL2, ANGPT1, ANK2, ARMCX2, ARRDC3, ASAP3, ASNS, ASZ1, ATF3, ATOH8, BEX1, BEX2, BHLHE41, C1R, C4A, C4B, C4B_2, CARS1, CCDC88A, CCNT2,
CDKN1C, CDKN2AIP, CEBPG, CERCAM, CFH, CFHR1, CFHR2, CFI, CHAC1, CHRNA9, CHSY1, CIB2, CILP2, CLK4, COL3A1, COL9A2, CPE, CPQ, CRBN, CRISPLD1, CRTAP, CSF1, CSNK1D, CTH, CTSC,
CTSF, CTSO, CXCL1, CXCL2, CXCL3, CYP1B1, CYP4X1, DAPK1, DNAI7, DOCK4, DUSP1, DZIP3, EFHD1, EGR3, EHD2, EID2B, EPHA7, F2RL2, FAM20C, FAM76B, FAT4, FBLN2, FLRT3, FOXN3, GAP43,
GATA6, GBP1, GBP2, GBP3, GBP5, GGA2, GHR, GLI3, GLMP, GNG11, GPR137C, GUCY1B1, H2AC4, H2AC8, H3C13, H3C14, H3C15, HLA-DRA, HSD17B3, HSPA13, ID2, ID3, ID4, IFI27, IFI27L1,
IFI27L2, IFI44L, IFIT1, IFIT1B, IFITM1, IFITM3, IGFBP5, IL1R1, IL31RA, IL6, IL6R, IL6ST, IL7R, INHBE, ISL1, ITGAV, ITGB8, KCTD14, KITLG, KIZ, KLHDC8B, KLRC1, KLRC2, KLRC4, LEPR,
LHFPL6, LRRC49, MAP1LC3B, MAP1LC3B2, MAP2, MAP3K3, MAPRE3, MATN2, MEF2C, MKX, MMP13, MNDA, MPDZ, MX1, MX2, NECTIN3, NEDD4, NFIB, NIBAN1, NPW, NR1D1, NR2F2, NR4A1, NR4A2, NREP,
NUP153, OAS2, OBSL1, OLFML2A, OSBPL6, P3H2, PALMD, PAPLN, PCDH18, PCDHB11, PCDHB12, PCDHB15, PCDHGA10, PCDHGA11, PCDHGA12, PCDHGA3, PCDHGA5, PCDHGA6, PDE7A, PGF, PHC1, PIP4P2, PLAC8, PLD3, PLEKHS1,
PLOD1, PLTP, PPARA, PRKAR1A, PRKD1, PRSS35, PSPH, PTBP2, PTP4A1, PTPRZ1, PTX3, PXK, PYHIN1, RASSF9, RGS2, RNF150, ROBO1, RUNDC3B, RUNX2, SELENOP, SEMA6D, SENP7, SERPINH1, SESN2, SH3BP2,
SHOC1, SLC26A7, SLC2A10, SLC2A14, SLC2A3, SLC38A6, SLC3A2, SLC7A11, SLIT2, SLITRK6, SNAPC1, SOBP, SOCS2, SOCS5, SP100, SPOCK3, SPP1, SPX, SSBP2, SSPN, ST6GALNAC3, ST8SIA1, STAT2, STC1, SULT1E1,
SYNM, TAF1C, TDO2, TGFB1, THRA, THRB, TLE4, TRIB3, TUBE1, VASH1, WIF1, WWC2, XAF1, YARS1, ZEB2, ZFPM2, ZNF385B, ZNF436, ZNF45, ZNF467, ZNF608, ZNF697

Study: PMC3040305
